Organism: Mus musculus
Source: PathWhiz, Enrichment Map gene sets
Note: members projected from human orthologs

Genes (20):
- Otc (ornithine transcarbamylase)
- Slc25a15 (solute carrier family 25 (mitochondrial carrier ornithine transporter), member 15)
- Gatm (glycine amidinotransferase (L-arginine:glycine amidinotransferase))
- Gamt (guanidinoacetate methyltransferase)
- Eprs1 (glutamyl-prolyl-tRNA synthetase 1)
- P4ha3 (procollagen-proline, 2-oxoglutarate 4-dioxygenase (proline 4-hydroxylase), alpha polypeptide III)
- Prodh (proline dehydrogenase)
- Ckb (creatine kinase, brain)
- Dao (D-amino acid oxidase)
- Ass1 (argininosuccinate synthetase 1)
- Glud1 (glutamate dehydrogenase 1)
- Pycr2 (pyrroline-5-carboxylate reductase family, member 2)
- Nos1 (nitric oxide synthase 1, neuronal)
- Oat (ornithine aminotransferase)
- Cps1 (carbamoyl-phosphate synthetase 1)
- Asl (argininosuccinate lyase)
- Rars2 (arginyl-tRNA synthetase 2, mitochondrial)
- Got1 (glutamic-oxaloacetic transaminase 1, soluble)
- Aldh4a1 (aldehyde dehydrogenase 4 family, member A1)
- Arg1 (arginase, liver)

Pathway: Creatine Deficiency, Guanidinoacetate Methyltransferase Deficiency
Identifier: PW000480
